Organism: Sus scrofa
Source: Gene Ontology annotations
Aspect: biological process
Evidence codes: IBA biological aspect of ancestor; IEA electronic annotation; ISS sequence or structural similarity

Genes annotated directly (2):
- CNTF (ciliary neurotrophic factor): involved in, IEA; IBA; ISS
- CNTFR (ciliary neurotrophic factor receptor): involved in, IBA; IEA

Genes annotated directly: involved in, IEA (4):
- IL6ST (interleukin 6 cytokine family signal transducer)
- JAK1 (Janus kinase 1)
- JAK2 (Janus kinase 2)
- LIFR (LIF receptor subunit alpha)

GO term: ciliary neurotrophic factor-mediated signaling pathway
The series of molecular signals initiated by the binding of a ciliary neurotrophic factor (CNTF) to its receptor on the surface of a target cell, and ending with the regulation of a downstream cellular process, e.g. transcription.
Identifier: GO:0070120
Synonyms: ciliary neurotrophic factor-mediated signalling pathway; CNTF-mediated signaling pathway
Parent terms: is a cytokine-mediated signaling pathway
